Organism: Caenorhabditis elegans
Source: WormBase anatomy annotations

Genes expressed here (1):
- hcp-3 (Histone H3-like centromeric protein hcp-3): uncertain, WBPaper00005281

Structure: Caapap
embryonic cell
Identifier: WBbt:0006340
Parent terms: is a apoptotic cell; is a embryonic cell
